Organism: Bos taurus
Source: Gene Ontology annotations
Aspect: molecular function
Evidence codes: IBA biological aspect of ancestor; IEA electronic annotation; ISS sequence or structural similarity

Genes annotated directly (3):
- DHX9 (DExH-box helicase 9): enables, IEA; ISS
- RC3H1 (ring finger and CCCH-type domains 1): enables, IBA; IEA
- ZC3H12A (zinc finger CCCH-type containing 12A): enables, ISS; IEA

Genes annotated directly: enables, IEA (7):
- CSDE1 (cold shock domain containing E1)
- DAZAP1 (DAZ associated protein 1)
- DDX56 (DEAD-box helicase 56)
- EPRS1 (glutamyl-prolyl-tRNA synthetase 1)
- LARP6 (La ribonucleoprotein 6, translational regulator)
- METTL16 (methyltransferase 16, RNA N6-adenosine)
- RC3H2 (ring finger and CCCH-type domains 2)

GO term: RNA stem-loop binding
Binding to a stem-loop in an RNA molecule. An RNA stem-loop is a secondary RNA structure consisting of a double-stranded RNA (dsRNA) stem and a terminal loop.
Identifier: GO:0035613
Synonyms: RNA hairpin binding; RNA hairpin loop binding
Parent terms: is a RNA binding
